# regulation of fibroblast growth factor receptor signaling pathway (GO:0040036)

Organism: Danio rerio
Source: FishEnrichr library GO Biological Process GeneRIF
Set type: genes linked to the term through PubMed papers that mention both

Genes (19):
- fgfr4 (fibroblast growth factor receptor 4)
- fgf3 (fibroblast growth factor 3)
- scube3 (signal peptide, CUB domain, EGF-like 3)
- dlc (deltaC)
- foxc1a (forkhead box C1a)
- lef1 (lymphoid enhancer binding factor 1)
- fgf23 (fibroblast growth factor 23)
- dusp6 (dual specificity phosphatase 6)
- tgfb2 (transforming growth factor, beta 2)
- aldh1a2 (aldehyde dehydrogenase 1 family, member A2)
- hs3st3l (heparan sulfate (glucosamine) 3-O-sulfotransferase 3-like)
- hs3st1l2 (heparan sulfate (glucosamine) 3-O-sulfotransferase 1-like 2)
- smad2 (SMAD family member 2)
- tfap2a (transcription factor AP-2 alpha)
- bptf (bromodomain PHD finger transcription factor)
- dld (deltaD)
- cnot8 (CCR4-NOT transcription complex, subunit 8)
- fgf8a (fibroblast growth factor 8a)
- bmp7a (bone morphogenetic protein 7a)
